Organism: Homo sapiens
Source: Enrichr library ENCODE Histone Modifications 2015
Set type: genes marked by a histone modification in a cell type, from ChIP-seq
Resource: http://genome.ucsc.edu/ENCODE/downloads.html

Genes (2000):
RBM4B, NDUFA7, MIR3130-2, MIR4742, SNORD123, SNORD29, KCNAB3, NCKAP5L, SNORD35A, DEPDC5, MED8, LOC201477, SNORD100, DNAAF5, CAPZA1, OSBPL7, ABCB6, SNORA75, TFIP11, BUB1B, ARF3, ITPKC, COQ8B, ADHFE1, SCARNA23,
MBTPS2, YTHDF2, MIR4697, SNORD71, FTSJ3, TULP4, ELF2, CA5BP1, SLC25A40, MIR519B, GFPT2, DENND10P1, MIR4284, PLGRKT, HYOU1, IAH1, BAZ1B, MUTYH, IDE, RNASEH2A, MIR3121, VDAC1, GTPBP4, SNORD1B, LAG3,
TWNK, LOC100507495, DNAH3, CFL1, LCOR, LOC100130452, BCL10, RBMY1A3P, AIFM3, SNORA67, NLGN4Y, SNORA80E, ANP32E, NECTIN1, TMPO, MGC15885, CREBBP, BEX4, SPATA13, SAAL1, CACNB1, ZIK1, MIR103A1, TRAPPC2L, RPL26,
TTC9, MYLK2, SNORD31, APOBEC3D, MIR4754, MIR1206, MIER3, PPIH, MANF, SNHG8, CNOT12, PARN, MIR93, ACAD10, HPS5, IL17C, PTPRCAP, LOC100506233, DIS3, RUSC1-AS1, ZNF654, TIMCC, TARS2, CASP6, ACACA,
PRDX2, PARP3, TMCO1, MPST, LOC100129550, COPS5, SNORA57, OCIAD1, MIR34A, ZNF853, PPP2R1B, FAU, GPC2, PLPP5, TMEM223, INPP5K, AMOTL2, DXO, NCAPD2, VAMP2, UFL1, MDP1, TTF2, EMC3, ACAD8,
PPIL6, NXF1, CS, SNORA16A, KLHL7, PLEKHG4B, SCARNA1, QARS, SNORA71B, ELAC2, POMK, DUS3L, SLC15A1, TRPV1, OSTM1, PPIL4, SNORD58B, PPA2, KNTC1, NFATC2IP, METTL21A, TRERF1, TMEM177, WDR45B, NR1H2,
JPT1, ZNF320, BEND3, SNORD105B, MIR4467, TSPAN31, ATP5MC2, EXOC8, MED11, MECR, MIR4288, LOC100507178, MIR3192, SLC25A5, MAD1L1, FLJ46257, MIR101-1, RNASE1, TSPAN17, ACP1, OPN3, CITED2, LINC00951, RAD9A, KLHL9,
MSH3, KCMF1, ZNF785, CNPY2, SNORD139, SNORD7, RPS3A, SNORD21, RASSF7, LOC100506730, IKBKG, PPOX, RNF181, EXOSC1, YTHDF1, ACAD11, BCKDK, CBS, PNRC2, ZNF561, KIAA1958, TEFM, DMWD, DCLRE1B, NEU3,
LOC100129518, SECISBP2, IDS, ODZ3, PLEKHA8, MIR663B, GABARAP, IPO9, REEP3, SNAPC5, JRKL, RIF1, ROCK1P1, SNORD66, SET, TTYH1, MED4, MIR559, COPS6, SNORA2C, ACAT2, SLC25A18, ADARB1, BEND6, CNOT2,
MIR937, TOE1, DENND2A, CDK3, CBY3, NEK8, SLC25A15, CSTF1, ARL8A, TM2D2, ZSCAN2, RPLP0, TSPY2, MON1A, PARL, DNASE1L2, XPC, MEAF6, CATSPERT, MIR3909, H2AZ1, GNPDA1, SNORD19B, ADCY6, SEC22C,
FASTKD5, AURKAIP1, CSNK1A1, SNORD79, HIRA, SFXN2, MIR4441, PAXX, ATP5F1B, ZFP36L2, PRKCSH, YIPF2, MRPS2, SNORD121A, UNC45A, MAEA, HTR1D, ESPL1, HDHD3, MIR922, AGPAT4-IT1, MIR3173, PCBP1-AS1, NEK2, EEF1E1,
MIF4GD, COPG2, TSSK4, MIR4804, RPS5, ACP2, PSMB7, ITPRIPL1, PPP1CA, SC5D, EXOC1, TDP2, NUDCD1, ARL10, MIR4296, HAUS7, SIGMAR1, ZNF304, SNORA5B, MIR3187, HNRNPUL2, MIR4749, POP7, TTC9C, ZNF189,
PHPT1, SLBP, SNORD59B, GSDMB, PPIL3, SLC38A6, TFB1M, GPALPP1, TRAK1, SPHK2, TMEM184C, HSPA14, LOC100527964, SNORD36A, UBIAD1, GEM, RPL36, MIR3199-2, PPID, BST1, ZBED4, LARS2, EEF1AKMT1, BOLA3-DT, TTTY16,
SNORA23, SNORD44, MIR340, LRRN4CL, TTC23L, LOC644961, DNAJC21, MIRLET7D, TNIP2, FAM111B, MIR3193, TPST2, PSMC3, ITGB1BP2, MIR4292, LINC00294, LOC285954, FOXO3B, MIR4656, RING1, RAD23A, UTP14C, RPL24, MIR4271, RPS19BP1,
USP54, LOC100130581, SASS6, TRIML2, MIR553, LOC100630918, MARCKSL1, SDHAF2, ZDHHC16, RPL36A-HNRNPH2, MIR3064, ZFHX2, SNORA36A, DKC1, CNPY3, MIR3201, RTL5, PIBF1, BEX2, CTNNAL1, NTPCR, VRK3, DCDC2B, PPM1B, CRTC2,
MIR663A, MAPDA, RDH5, OCIAD2, PLPP3, PXYLP1, VAMP1, BAGE2, PTCD2, CCDC137, LOC93622, SH3PXD2B, MIR3138, LOC100506548, C2CD2, COPB2, CCT6A, MAFF, MIR4329, TUBGCP4, ZMIZ2, PAPOLG, ADPGK, SNORD34, SMC5,
LOC650368, PSMG3-AS1, TRIM65, VCAN, NME4, MPDZ, PGAM5, AP2B1, ARMC10, LOC400236, CACNG8, RIN1, HASPIN, MIR3176, SNORA54, MIR497, PTPRF, SCARNA12, ORAI3, SNORD78, ADCY2, PAF1, TTI2, TUBB6, MRNIP,
NPB, SARNP, LOC100507391, SLC30A5, MDM4, PTPRG, PC, RABL6, MIR4728, CCDC163, LOC100129726, ACCS, MAP4, MIR4513, SNORD53, ARMCX2, RPL28, APOBEC3G, LTB4R, EEF1B2, TYRO3P, ATL1, LOC729603, TAGLN, LOC641467,
UGDH, FTCD, ORAI2, RNFT2, MIR3132, SNORD104, SNORD38A, ASMTL-AS1, NFS1, SULF1, MIR4746, TXLNA, SNORD76, TTC4, MIR103B1, ANKRD13D, TATDN3, GABPB1-IT1, GSS, SNORD95, PVRIG, TTI1, SLC25A46, TBC1D3, POLR2K,
MIR554, ANKRD36BP1, AP3B1, ORAI1, PRCC, NRBP2, VRTN, TMEM185A, PARP1, ANAPC2, SMC2, AGER, SNORA53, SNORD69, ANAPC5, SGMS1, ENO1, SAMHD1, CD24, ARRDC1-AS1, BAGE4, SNORA81, ENC1, NDUFV3, LETMD1,
PIAS4, SNORD18B, GALR3, GTPBP1, HMCES, TMEM167A, RCE1, TUBGCP6, RXFP4, SOCS5, APMAP, MIR4639, PCDHGC5, SNORA72, MIS18BP1, PPAT, TMEM150A, MIR3613, HK3, PAR1, VRK1, CD2BP2, TTC41P, FLJ32224, GANAB,
TMSB4X, MIR4732, AASDHPPT, SPTBN5, VANGL1, HK2, CFAP73, TEDC2, PCDHB4, HAUS4, MIR4488, ACSF3, SNORA70B, MIR363, SLC25A37, MIR20B, MIER2, PPIB, TEP1, STOML2, YTHDC2, SCN5A, HARS1, FANCD2, SDHD,
DNAJB7, MIR1304, MELK, SNAI1, NUDT15, MDH2, SHPRH, SNORD117, RAB25, RILP, TOMM7, ARHGEF3, MADD, DHDDS, MIR4748, RPL7A, IQCC, RPS27, ZSWIM8, SLC25A32, PEA15, SNORA17B, SNORD119, PLEKHA3, PGAP1,
PRMT2, TULP3, CATSPER2P1, CAVIN4, ITGB1BP1, SNORA4, RAPGEFL1, KIF9-AS1, IQCK, SH2B3, SNORA49, RANBP10, MIR3145, CCT2, SNORA28, DYRK1B, CENPS-CORT, HHIPL2, SNORA8, RAB1B, SNORA27, HIGD2A, SNORA36C, LOC90784, ARID4B,
MIR451A, UBB, SLC25A24, PMS2CL, TSLIG1, PRSS42P, GOLPH3L, TUBB4B, MIR590, LOC100288637, RPL18, MLLT10P1, RGL4, SNORA61, COPB1, SIPA1L1, TSPYL3, IPO4, SLC1A6, PRRC2C, DESI1, UBOX5, RPS28, SPATA31D1, VAPB,
NFYB, ABCA7, CD320, FSBP, SPRING1, SNORD127, MIR4461, SLC48A1, MIR4658, ZSCAN25, DEPDC1, NDUFB11, LRRC4, LOC286238, CCAR1, SNORD33, MIR4484, PGAP6, MIR2355, LOC401397, KLC4, ADAMTS7, NSL1, SNORD125, SNORA70G,
CLSTN3, HAUS3, TEX38, MIR4706, LARP7, MRPL2, SNORD10, ELP1, ID1, PPP3CB, IFT70B, LZTR1, PRKY, DNAJB9, SCRIB, KDELR2, SNORD16, CMC4, TUBGCP5, SCGB3A2, MIR643, SPATA12, TUBB2A, TYW3, PPIF,
PITHD1, TSPYL2, EHMT1, ATG4B, SUMO1P3, UBL4A, COPS2, NIPSNAP1, ZBTB2, LOC100507577, SCPEP1, DHCR7, MIR3127, FADD, HDAC8, PRMT3, SLC16A1, HIGD1B, ACO1, RABEPK, MAML1, SLC25A22, MIR320E, NUBP1, PAN3,
SNORD38B, LOC100506963, ZNF663P, ODAD3, RPL22, CHMP2A, SNORD54, XCR1, MIR15B, RPL36A, LHFPL2, GPKOW, SNORA7B, RPL11, DUS2, ROGDI, MIR526B, RRM2, THG1L, LOC283663, SNORA18, SNORA40, TST, HSF2BP, SETD1A,
SIKE1, DQX1, APOBEC3F, ID2, SCARNA4, MED1, MIR106A, ACADVL, SNORD52, MIR1539, PGAM1, HCFC1R1, EEPD1, ZNF713, SLC7A6OS, PCNA-AS1, SLC60A2, IMP3, DHRS1, YIPF3, HAL, LOC100130197, LOC286367, AMELY, LARGE1,
EXOC4, PIAS3, LOC100288814, SEC61G, IL18BP, SERPINE3, ACBD6, SH2D5, SNORA62, MRE11, NR2C1, YIPF5, HAUS5, RPL35, BAHD1, LOC344967, ANGPTL2, BAGE3, CSTF2T, SNORA70C, ACOX3, MTMR10, MST1R, PYGO2, SAMD1,
RPL27A, COPS8, SH3BGRL3, SND1, ANAPC7, TMEM97, NKIRAS1, SPATS2L, ISYNA1, MIR301B, OSGEP, NPY4R, LOC728743, MIR3074, FOXRED1, NPHP3-ACAD11, GET4, BEX3, LOC158696, CECR2, GNAS-AS1, HDAC6, UTP14A, MIR4712, SNORD124,
PISD, RPLP2, STAMBP, SNORA32, RPL23, COPS3, SPATA21, LOC283624, LOC100505815, MGC16142, LOC201617, FREM2, MIR3178, CRYBG2, TJAP1, FCF1, MAT2A, DHPS, TRMT6, AKR7A2P1, SNORA2A, NINJ1, TRMT5, MIR4289, SLC4A2,
B3GALT5, ACTB, ERICH1, FTX, MIR3136, SNORA71E, LCMT2, HYAL3, TMEM245, PNMA8A, MIR4470, FAN1, AUP1, NECTIN3, KLRA1P, CSKMT, MIR3177, GYG1, SNORD50A, MIR144, FBXW4P1, TBL1Y, ORMDL1, DNHD1, ZKSCAN8,
KLHL6, SNORD25, SPMIP5, SOCS1, TIMM10, BTBD6, SNORD81, LRRFIP1, RPL13, MIR3126, MIR3944, ENO4, SNORD36C, SNORD58C, DVL2, FN1, MIR302B, NSUN5, SPATA31D3, EGLN2, BDH2, SLC25A10, SNORD1A, PJA1, CATSPERQ,
TTF1, MIR4648, MIRLET7I, ZWINT, PARK7, JDP2, NDST2, WRAP53, FAM124A, CERK, LOC284385, RGS16, RPL23AP32, PSMC6, AAR2, ATF5, SCARNA9, CLPTM1L, SUPT7L, PCDHGA5, FYN, MTCP1, FOS, HGD, CAPZA2,
UBA52, SNORA26, CHML, MFAP4, SNORD88B, LOC100131094, ATG5, WDR18, PAK6, BEND5, NSMF, LOC100506866, PPP1R15A, CLHC1, BANF1, PCDHGA8, TTC21B, RPL27, EEF1A1, FZD7, LOC100506472, VPS26C, MRPL43, TBCB, PWAR5,
LOC100132724, TAF9B, DOK3, ADH5, KIF7, MIR4685, TTC39B, QPCTL, UQCRBP1, SNORD18C, FNDC9, COPS7B, RBM15B, AP4B1, ARFGAP2, SLC16A8, DUSP1, DDIT4, NDUFS3, LOC100506994, GTF2H1, NSG1, HNRNPUL1, SCARF1, ARF5,
PODXL, NUFIP1, TNFRSF1A, TSPAN33, MIR1909, LOC100129034, SDHAF4, TONSL, IL10RB, ZRANB1, STRIP1, RBM8A, NUDT12, GPAA1, MIR4269, SNORA16B, GRK2, SLC9D1, SRRM5, EDC4, KRABD2, CYP4V2, SNORA3B, MIR4442, PRRC2B,
CDCA7L, MIR302C, ADI1, MIR451B, GYS1, CENPB, NEK10, ABHD17C, LRRTM2, RPS27A, MBLAC1, CSF2RA, ENHO, DDX28, MRPL20, TM6SF2, ZBED3, SNORD73A, SFXN1, RABGGTB, SUMO2, SMG5, PSME2, AREL1, UBA6-DT,
PHF23, MIRLET7B, AOC2, SNORA51, MIR320A, ACAP2, LOC100128071, MED28, GCHFR, ATN1, TTC3, MZT2B, SLC25A42, ACADS, SNORD50B, MIR548J, ERLEC1, FASTKD2, MCEE, HS6ST1, HYAL1, ITPRIP, LRRN1, PPT1, MYG1,
AP3M2, POP1, LNX2, NUDT17, NUCB1, PRKD3, ZNF449, MTX1, MRPS11, C10orf88, PHYHD1, MIRLET7G, LOC728723, IMPDH2, FSCN3, PTPRZ1, ZNF431, LRRC2, ATP5MF-PTCD1, NPPA-AS1, MEPCE, ILF3, AP2M1, LOC100287042, LOC100306951,
LSM7, UPF3A, C18orf32, SNORD65, KIF9, AMIGO3, SIDT2, TMEM240, DDAH2, ARHGEF16, MIR4653, MIR3913-1, ZBED6, KDELR3, MUC1, TOMM5, DMAC2, PABPC4, CSNK1A1L, MIR636, ERRFI1, LPAR2, TXNRD3, ZAP70, TTTY14,
UTP11, LOC100506046, TRIM13, SNORD26, LOC100133286, MAF1, LOC100506033, SNORA58, FTH1, PCDHB3, SNORD32A, ZBED1, SLC15A4, CUL7, SCAF11, IARS2, SLC25A34, PRKRIP1, LOC100288842, SNORA22, UBE2C, JARID2, SNORD88A, ANGPTL7, S100P,
EMC9, SHANK2, ZNF581, SLC26A11, GTPBP2, FAM131A, YTHDF3, TMCO6, EBLN2, GPI, PRSS37, SYNGR1, MRPL12, RPL17, MIR302A, LOC100271702, SNORA68, MIR3157, RTEL1-TNFRSF6B, SLC25A26, SNORA17A, SNORD15B, SEPHS2, TTC5, ORC6,
RPL38, KCNAB2, SPPL2B, ZNF295-AS1, LOC253039, SNORD35B, LTB4R2, PDCD6IP, MIR4489, MIR3199-1, MIR3913-2, SNORA70, SMC3, ACAP3, PARP6, MIR2116, MIR21, YY2, LOC284009, WDR89, LOC100506888, TRMT1, MAPRE1, NABP2, PARD6B,
CYP2S1, TMEM183A, MIR4797, SLC25A20, MIR328, GLB1L3, GFM2, EIF1AD, HUS1B, SLC25A44, SNRNP200, LOC100129480, UBAC2-AS1, ATP5F1C, SNORA50C, SNORA2B, ANGPTL8, EXOC7, HILPDA, LRFN1, PPIA, LOC493754, CPEB2, GHDC, AP3S2,
NEU1, AVPI1, LAS1L, CEP95, LOC728758, ACOXL, PTOV1, PLEKHA5, SCN1B, SLC9A3-OT1, SNORA38, SNORA24, SFXN5, SNORD30, ZW10, LOC100506314, HP1BP3, SNORA80A, TMED10P1, SNORD59A, MIR4257, F8, NDUFAF3, TWF2, RPL21,
HDGFL3, NEK3, IZUMO1, PPIE, MIR644A, FDFT1, MTRR, TAF7, CHCHD10, VDAC2, SNORA79, HAGHL, SMG9, GALR2, MIR4482, SLC25A5-AS1, CXCL5, PRMT7, MIR30E, MIR548AD, TMEM209, TMEM214, ZFAND2B, PTMA, ATP8B5P,
DSCR9, SNORA65, SNORD47, MIR555, LARP6, SNORA31, LOC100131825, PCDHGB8P, PPAN, FLJ35024, ZNF691, TBL1X, MIRLET7A1, CIB1, SCARNA5, LRRC24, NLGN2, ZNF558, TTC21A, NKTR, RPL15, PCIF1, ADCY5, TUBB2B, ENY2,
ZNF567, BBIP1, PYGM, FLJ30679, POP5, MIR31, PPM1F, PRMT1, F3, KPNA2, SNORD36B, TIMMDC1, UROD, MIR205, TREX1, PRAG1, GTF3C6, TRIM56, SNORA12, ZNF660, PPIL1, SNORD138, MYLIP, MST1P2, ARFGAP1,
CKMT2, RLIM, RPL10, SMG6, QSER1, LOC284801, MIR637, VDAC3, SNORD5, EXOC2, PDCD2, CAMKK1, ATIC, LYPLA2, RASA2, RPL31, LASP1, UBFD1, SPIN1, SNORD87, REEP5, ABHD17B, RNU6ATAC, RBMY2FP, DOCK1,
YIPF1, MDC1, HAUS6, ADAMTS9, SYNE3, LSM14A, MTG1, MIR200C, SCML1, SNORA33, SNORD83A, TET3, CCN1, KYAT3, DND1, GGA3, MLX, GLMP, EML3, RNU4ATAC, MIR4440, SMDT1, FNDC5, FUS, MARS1,
KANSL2, MIR3124, SLC4A1AP, VPS18, HEMK2, KIAA0930, MRPL11, PURB, ATG9A, MIR4261, PABIR2, KNDC1, ZRANB2, SPIN3, SORT1, GNS, ACLY, PGAP3, CENPI, FTL, WWC3, MCM8, FTSJ1, SLC4A7, GP5,
PATZ1, LAT, ESYT1, HAUS8, LINC00852, ATP5MF, CES2, MIR3690, MRPL46, SNORD49A, MTFR1L, ID3, SLC30A7, AURKAP1, CSTF3, ZBTB3, UBE2V1, NEURL2, EBP, FH, ZNF587, LYSMD3, VAMP3, TTC1, SNORD121B,
STMN1, NOTCH3, DROSHA, WNK4, SNORD68, BTBD1, IARS1, MIR3653, SLC50A1, GTPBP8, MIR302D, YDJC, LOC100130522, NOL7, RPSAP52, HS3ST5, SNX16, PPFIA4, PPIL2, HLA-E, MIR106B, SNORA38B, TMEM147, DHX8, MRFAP1,
C1QTNF6, SNORA1, SNORD91A, CYC1, ALPG, SCARNA9L, ST7-AS2, ARHGDIG, NFYA, MIR4747, NEK4, LOC100131193, NSFL1C, PARP2, MDH1, KBTBD7, MIR4457, PPAN-P2RY11, BDH1, SLC25A17, PPCS, NOP9, MIR26B, GAN, PABPC1,
SUMO4, ADD1, GYG2, UFM1, SDCBP2, YJEFN3, TOMM34, TRAPPC5, ZC3H10, ANP32A, SNORD9, GEN1, BAZ2A, SNORA3A, AEBP1, RPAP2, ZNHIT2, SOCS4, MIRLET7F1, TEX22, SMU1, SNORA74B, MFAP2, OPA1, TUT1,
ARB2BP, PCCA, SCARNA15, POLR3K, LOC401980, RACK1, CCDC61, SNRK, CRYZ, MIR101-2, RPL37, ADSL, SNORA52, ZNF732, SNORA50A, BAGE5, MTG2, ZGPAT, SPTLC2, MED9, CASC3, PKN3, SLC25A11, POLD1, APOBEC3A,
MIR2467, MFAP1, RPL39, MIR27B, RNF5P1, RPLP1, FAM43A, KPNA1, NOP56, SNORD105, SCARF2, MTRF1L, PDIA3P1, CBR1, MIR3115, MIR3175, TMEM184B, DRC10, DENND4B, MIR195, TM2D3, SNORD58A, ZNF300, TFAM, RPL41,
SNORA25, HDAC3, AP5B1, ACY1, NUDT22, PTPRA, BAX, SNORD83B, IL4I1, MIR4701, LOC157381, LOC100271722, SNORD103C, SNORA48, SNORA10, NR1H3, PPP4R2, PRKRA, MIR4667, MIR130A, LHB, SNORA30, SAXO6, PIAS1, LZTS2,
APOBEC3H, MAGEF1, SPATA2L, BICDL3P, SNORD1C, SUMO1, NDUFAB1, ADIG, MIR3197, AGGF1, KBTBD4, HNRNPA0, NUMBL, IGLL1, ERCC2, ADGRL3, NBEAL2, PDCD5, CCDC74A, PIP5KL1, SNORA69, HINT2, MIR4305, PRMT5, MIR26A2,
ZSWIM1, LOC100133957, PRKAR1B, PPBP, PGAM2, SNORA56, XRRA1, PSMC3IP, FCER1G, SNORD56, NUDT21, NUDCD2, SMAD5-AS1, H4C12, SLC3A2, NHLRC3, NR2C2, LYSMD1, SNORA41, SNORA46, FAM193A, LRATD2, RBM12B, LMF2, PPIEL,
ENO2, IRF9, SNORD72, SNORA29, MIR92A2, UFC1, ENSA, MIR4270, TSSC4, ARHGEF17, NDUFAF4, SPTBN2, IK, MIR25, SLC25A39, ATF6B, LSM14B, SLC25A38, MUM1, UTP25, DHX9, ORMDL2, CXCL12, KYAT1, SNORA64,
MMS19, SNORA11, FEM1C, SNORD20, MPHOSPH10, SH3GL1P2, DNAJB14, MAPKAPK3, OR2T1, GCNA, MIR1292, CUL4A, SNORA78, AKR1A1, MIR4253, PASK, SPHAR, MRPS21, LOC100286844, TSC22D1, ANAPC4, ATF4, EPM2AIP1, VANGL2, RFPL3,
ADSS2, MIR3162, MIR1278, SUMO3, LRTOMT, KPNA4, CCDC74B, RPL30, NIF3L1, SNORD99, NDUFAF5, MB, EMX1, ASAH1, CSTF2, HIF1AN, TPSB2, B3GALT4, PCID2, ANAPC1, APOBEC3C, APOBEC3B, SNF8, PCBP1, SLX4,
ATXN7, NUDT16, LOC415056, MIR18B, MED6, ARL6IP1, LMNTD2, KHDC4, MIR30C1, EXOC3, GPR180, LOC147727, MIR32, MIR23B, UBE2G2, MIR3170, CAMK2G, NECAB3, AFG3L2, HNRNPUL2-BSCL2, TDP1, SNORA55, BTAF1, CSNK1G1, ABITRAM,
MEST, TMEM183BP, ANKRD23, GATC, KCNS3, UBC, HARS2, MCPH1, LLGL2, MIR4254, SPATA25, CLASRP, POLM, CIART, MIR130B, MIR4479, MIR140, EFCAB12, MCM7, ADAR, CCR10, ADNP, LZTFL1, SSR4, ARHGEF40,
NFX1, ZNF137P, NR1D2, TXNRD2, PHOSPHO2, HSPE1-MOB4, GPX2, SNORD80, LNP1, BFAR, DIO1, MIR4498, MLH3, SEC61B, XKR8, HSPA2, SNORD77, ZNF292, STRADA, PPM1M, FAM241B, MPHOSPH9, IQCH, SNORA66, ARMCX3,
RPL14, PKDCC, ACAD9, BRD1, ACP6, NEK11, BRWD1, MAU2, NR1I2, GHRLOS, XRCC6, MIR4793, ILK, SNORA20, HYAL2, SREBF1, CIDEB, AEBP2, RPL29, POLR1H, RPL34, UBXN1, DHFR, MIR4691, C10orf95,
ELF3, SCNN1A, SNORA44, SELENOH, SMC6, RSRC2, SKOR1, MIR3654, TOMM6, ARHGAP35, ATP5MC3, EXOC5, TAF6L, ZBED5, MIR3122, ACTC1, TMCO2, MSMP, SYCE1L, GRAMD4, IRS1, PBLD, HACD2, TP53I11, ACKR4,
SMTN, PSMB5, CNTFR, MAPK9, TRAF7, B4GALT2, TTC39A, GLA, GET3, ELF1, IFFO1, SNORD60, NOP2, ARHGDIA, RPL19, SLTM, LOC401320, MIR3165, LOC100128881, FKBP11, SIRAL1, ZNF550, MIR3154, RALGPS1, RPL12,
SNORA5A, TELO2, MIR3153, SNORD46, ACO2, SNORA77, SNORA5C, RPS27L, ZFYVE27, PAN2, MIR4680, SCARNA13, TMEM179B, POLR2H, LYSET, MIR19B2, MDM2, DNALI1, TUBGCP3, DENND10, KPNA6, SNORA63, MIR671, SUPT20H, CYCSP52,
SNORD97, NLRC3, SGPL1, RNF113B, GGPS1, RUSC1, MIR16-2, LINC02210, TENT5B, MTX3, ADAMTS4, ARHGEF10, SNORD51, REEP2, TUBGCP2, ACOT13, PPWD1, KPNB1, GLMN, NT5C3A, SNORA60, UGP2, MTRNR2L2, SPATA31C2, SNORD22,
HGS, LOC283731, THAP5, MRPS7, CDC25C, ADCY3, SRRT, LINC02878, LOC100128191, PABPN1, MIR647, LOC100506469, RIPK1, SNORD96A, ACP3, ATP5PB, PHF20, HSH2D, ESYT3, MIR573, ZNF609, DCTPP1, SNORD110, TMEM230, BTN2A3P,
HSD11B2, PSKH1, MIR3125, MIR4721, ATG3, LYPLA1, TERB1, ZNF394, TFB2M, TBC1D3F, MAMDC4, ZC2HC1B, AMY2B, MTMR14, GUSBP5, SNRNP25, YIPF6, DSCC1, MRPS17, MOAP1, SNORA9, ENDOG, SAP30L, NEBL, LOC401588,
BEND4, IFNGR2, SNORD57, TMEM131L, TERT, ABHD11, BAGE, KPNA3, SNORA21, MEA1, MIR4273, DECR2, NRBP1, MIR3184, MIR186, SFXN4, SNORD27, SNORD11B, SUMF2, MIR4449, CRAMP1, MIR1229, MZT2A, BRICD5, MIR4531,
PCGF1, GRAMD2A, SNORD28, ZSCAN12P1, PGAP2, LOC145474, CCAR2, DHRSX, LOC90246, MRPL50, COL10A1, MAPKAPK5, NDUFB10, RRP7A, OXLD1, WFS1, MIR4443, SNORD91B, NEMF, EARS2, CCDC177, LOC441455, TPSG1, NOLC1, SUPT16H,
GFER, LOC157273, USP9Y, PSMD5, MVP, SNORD86, FASTKD3, ARHGEF25, LOC100506930, GXYLT1, GFM1, NPLOC4, PRC1, IL11RA, MRPL49, FCHSD1, NUDCD3, RAB13, RAI14, ATP5F1E, IDH3G, SNORA84, MIEN1, TRIAP1, PARVB,
MIR3671, TIMM8B, PLEKHA7, FXN, LMO4, BCORP1, GALE, CFL2, CCDC102A, DCLK1, COX20, GP6, EMD, SNORA7A, SNORA71A, SLC12A6, MIR4426, MIR4256, WDR97, RPL32, SNORA74A, ISG15, ST6GALNAC3, BTF3L4, GTPBP6

Gene list: H3K36me3 H1-hESC hg19
